Organism: Drosophila melanogaster
Source: FlyBase phenotype annotations (phenotypic class, or the anatomical structure affected)

Genes whose perturbation gives this phenotype (1):
- ecd (ecdysoneless): ecd<1> (heat sensitive) PMID:25476260

Further genes annotated to more specific terms (101):
- hh (hedgehog)
- BHD (Birt-Hogg-Dube)
- TP53INP (Tumor protein p53 inducible nuclear protein)
- Polr1B (RNA polymerase I subunit B)
- Atg1 (Autophagy-related 1)
- Hsl (Hormone-sensitive lipase)
- Arc1 (Activity-regulated cytoskeleton associated protein 1)
- Gp93 (Glycoprotein 93)
- Miga (Mitoguardin)
- Chc (Clathrin heavy chain)
- Chchd2 (Coiled-coil-helix-coiled-coil-helix domain containing 2)
- Rack1 (Receptor of activated protein kinase C 1)
- Atg14 (Autophagy-related 14)
- Nepl15 (Neprilysin-like 15)
- gbb (glass bottom boat)
- Tcs3 (Threonyl-carbamoyl synthesis 3)
- Hph (HIF prolyl hydroxylase)
- mTor (mechanistic Target of rapamycin)
- scny (scrawny)
- Mp (Multiplexin)
- Seipin (seipin)
- Ctns (Cystinosin)
- Mon1 (Monensin sensitivity 1)
- Pis (Phosphatidylinositol synthase)
- Galphas (G protein alpha subunit s)
- ap (apterous)
- Rab3-GAP (Rab3 GTPase activating protein)
- Lst8 (Lst8)
- Atg101 (Autophagy-related 101)
- Wdr24 (WD repeat domain 24)
- srp (serpent)
- Ndg (Nidogen)
- krz (kurtz)
- Cpsf5 (Cleavage and polyadenylation specific factor 5)
- Atf3 (Activating transcription factor 3)
- Rab40 (Rab40)
- shi (shibire)
- Torsin (torsin)
- Myc (Myc)
- Nhe2 (Na[+]/H[+] hydrogen exchanger 2)
- spri (sprint)
- iPLA2-VIA (calcium-independent phospholipase A2 VIA)
- mnd (minidiscs)
- ACC (Acetyl-CoA carboxylase)
- Atg6 (Autophagy-related 6)
- Elp6 (Elongator complex protein 6)
- sNPF (short neuropeptide F precursor)
- ERp44 (Endoplasmic reticulum protein 44)
- Vps16A (Vacuolar protein sorting 16A)
- mxc (multi sex combs)
- Trf2 (TATA box binding protein-related factor 2)
- eEF5 (eukaryotic translation elongation factor 5)
- Vps11 (Vacuolar protein sorting 11)
- Rab5 (Rab5)
- eve (even skipped)
- vap (vacuolar peduncle)
- comt (comatose)
- LanB2 (Laminin B2)
- for (foraging)
- Sap-r (Saposin-related)
- blw (bellwether)
- bmm (brummer)
- Trpml (Transient receptor potential cation channel, mucolipin)
- clu (clueless)
- scrib (scribble)
- slif (slimfast)
- Lsd-2 (Lipid storage droplet-2)
- Trpm (Transient receptor potential cation channel, subfamily M)
- tin (tinman)
- Egm (Enigma)
- Cdc14 (Cell division cycle 14)
- Lsd-1 (Lipid storage droplet-1)
- Ubqn (Ubiquilin)
- crq (croquemort)
- Taf9 (TBP-associated factor 9)
- AP-2alpha (Adaptor Protein complex 2, alpha subunit)
- CycG (Cyclin G)
- spag (spaghetti)
- lqf (liquid facets)
- Atg18a (Autophagy-related 18a)
- Recs1 (Recs1)
- S6k (Ribosomal protein S6 kinase)
- Rab7 (Rab7)
- Rab2 (Rab2)
- Atg17 (Autophagy-related 17)
- AMPKalpha (AMP-activated protein kinase alpha subunit)
- en (engrailed)
- Uvrag (UV-resistance associated gene)
- wg (wingless)
- Pi3K59F (Phosphatidylinositol 3-kinase 59F)
- Atg13 (Autophagy-related 13)
- Cpsf6 (Cleavage and polyadenylation specific factor 6)
- hop (hopscotch)
- Invadolysin (invadolysin)
- Mad (Mothers against dpp)
- nero (nero)
- SNF4Agamma (SNF4/AMP-activated protein kinase gamma subunit)
- mrt (martik)
- AP-1-2beta (Adaptor Protein complex 1/2, beta subunit)
- CG46280 (uncharacterized protein)
- clt (cricklet)

Phenotype: larval adipose system
Adipose system of the late embryo/larva.
Identifier: FBbt:00001703
Synonyms: embryonic/larval adipose system
Parent terms: is a adipose system; part of larva
Child terms with annotated genes: embryonic/larval fat body (101)
